Organism: Homo sapiens
Source: Enrichr library DisGeNET
Set type: genes associated with a disease
Resource: https://www.disgenet.org

Genes (82):
- SIL1 (SIL1 nucleotide exchange factor)
- CUL4B (cullin 4B)
- HSD17B4 (hydroxysteroid 17-beta dehydrogenase 4)
- UBA5 (ubiquitin like modifier activating enzyme 5)
- FXN (frataxin)
- KCND3 (potassium voltage-gated channel subfamily D member 3)
- LMNB2 (lamin B2)
- AFG3L2 (AFG3 like matrix AAA peptidase subunit 2)
- ADSL (adenylosuccinate lyase)
- EEF2 (eukaryotic translation elongation factor 2)
- DNAJC6 (DnaJ heat shock protein family (Hsp40) member C6)
- TCF4 (transcription factor 4)
- NOP56 (NOP56 ribonucleoprotein)
- KIF1C (kinesin family member 1C)
- CAV1 (caveolin 1)
- SPG7 (SPG7 matrix AAA peptidase subunit, paraplegin)
- SCARB2 (scavenger receptor class B member 2)
- FMR1 (fragile X messenger ribonucleoprotein 1)
- OPHN1 (oligophrenin 1)
- PPP2R2B (protein phosphatase 2 regulatory subunit Bbeta)
- ATXN10 (ataxin 10)
- TBP (TATA-box binding protein)
- HIP1 (huntingtin interacting protein 1)
- PRNP (prion protein (Kanno blood group))
- HERC1 (HECT and RLD domain containing E3 ubiquitin protein ligase family member 1)
- CHAMP1 (chromosome alignment maintaining phosphoprotein 1)
- TH (tyrosine hydroxylase)
- TMEM240 (transmembrane protein 240)
- SPTBN2 (spectrin beta, non-erythrocytic 2)
- PPP1R15B (protein phosphatase 1 regulatory subunit 15B)
- DKK1 (dickkopf Wnt signaling pathway inhibitor 1)
- GRID2 (glutamate ionotropic receptor delta type subunit 2)
- DNAJC3 (DnaJ heat shock protein family (Hsp40) member C3)
- ANO10 (anoctamin 10)
- UROC1 (urocanate hydratase 1)
- PMP22 (peripheral myelin protein 22)
- HTT (huntingtin)
- PLA2G6 (phospholipase A2 group VI)
- POLG (DNA polymerase gamma, catalytic subunit)
- PMPCA (peptidase, mitochondrial processing subunit alpha)
- MPZ (myelin protein zero)
- MECP2 (methyl-CpG binding protein 2)
- TUBB4A (tubulin beta 4A class IVa)
- SLC19A3 (solute carrier family 19 member 3)
- SQSTM1 (sequestosome 1)
- CLCN2 (chloride voltage-gated channel 2)
- ELOVL5 (ELOVL fatty acid elongase 5)
- WWOX (WW domain containing oxidoreductase)
- TANGO2 (transport and golgi organization 2 homolog)
- SLC9A1 (solute carrier family 9 member A1)
- PNPLA6 (patatin like domain 6, lysophospholipase)
- GCH1 (GTP cyclohydrolase 1)
- FBXO41 (F-box protein 41)
- BEAN1 (brain expressed associated with NEDD4 1)
- MAN2B1 (mannosidase alpha class 2B member 1)
- ATCAY (ATCAY kinesin light chain interacting caytaxin)
- VLDLR (very low density lipoprotein receptor)
- PRKCG (protein kinase C gamma)
- EIF2S3 (eukaryotic translation initiation factor 2 subunit gamma)
- ARCN1 (archain 1 coat protein complex I subunit delta)
- PDYN (prodynorphin)
- ATXN3 (ataxin 3)
- PSAP (prosaposin)
- SCYL1 (SCY1 like pseudokinase 1)
- MARS2 (methionyl-tRNA synthetase 2, mitochondrial)
- RRM2B (ribonucleotide reductase regulatory TP53 inducible subunit M2B)
- KCNC3 (potassium voltage-gated channel subfamily C member 3)
- TECPR2 (tectonin beta-propeller repeat containing 2)
- ITPR1 (inositol 1,4,5-trisphosphate receptor type 1)
- SETX (senataxin)
- ERMARD (ER membrane associated RNA degradation)
- SYNJ1 (synaptojanin 1)
- SYNE1 (spectrin repeat containing nuclear envelope protein 1)
- APTX (aprataxin)
- ATP1A3 (ATPase Na+/K+ transporting subunit alpha 3)
- PDP1 (pyruvate dehydrogenase phosphatase catalytic subunit 1)
- SLC9A6 (solute carrier family 9 member A6)
- MRE11 (MRE11 double strand break repair nuclease)
- DARS2 (aspartyl-tRNA synthetase 2, mitochondrial)
- ATXN7 (ataxin 7)
- TGM6 (transglutaminase 6)
- MME (membrane metalloendopeptidase)

Gene list: Gait Ataxia
